mannose-ethanolamine phosphotransferase activity
Canis lupus familiaris, Gene Ontology annotations

Catalysis of the transfer of ethanolamine phosphate to a mannose residue in the GPI lipid precursor.

Identifier: GO:0051377
Synonyms: addition of ethanolamine phosphate to mannose of GPI precursor; EtN-P transferase activity
Parent terms: is a phosphotransferase activity, for other substituted phosphate groups
Aspect: molecular function
Evidence codes: IBA biological aspect of ancestor; IEA electronic annotation

Genes annotated directly (3):
- PIGG (phosphatidylinositol glycan anchor biosynthesis class G): enables, IEA
- PIGN (phosphatidylinositol glycan anchor biosynthesis class N): enables, IEA
- PIGO (phosphatidylinositol glycan anchor biosynthesis class O): enables, IEA; IBA
